Gene set: Sprengel deformity
Species: Homo sapiens
Database: Enrichr library DisGeNET
Set type: genes associated with a disease
Resource: https://www.disgenet.org

Genes (19):
PTPN11 PTCH1 MEOX1 SUFU RPL11 COL3A1 COL5A1 SEPTIN9 EFNB1 RAF1 BRAF GDF3 PTCH2 PAX3 SF3B4 TMCO1 THRB GDF6 NPR2
